Amycolatopsis balhimycina: curated Gene Ontology annotations
Source: UniProt-GOA
Evidence codes: IDA direct assay; IMP mutant phenotype

acyltransferase activity, transferring groups other than amino-acyl groups (molecular function, GO:0016747)
- dpgA (3,5-dihydroxyphenylacetyl-CoA synthase): enables, IDA PMID:14744141; enables, IMP PMID:11495926
